fallopian tube ciliated cell, fallopian tube
Homo sapiens, Human Reference Atlas ASCT+B tables

Located in: ciliated columnar oviduct epithelium
Organ: fallopian tube

Gene markers (1):
FOXJ1
